Organism: Homo sapiens
Source: Rat Genome Database disease ontology annotations
Evidence codes: EXP inferred from experiment; IAGP association of genotype and phenotype

Genes annotated directly (1):
- RAC2 (Rac family small GTPase 2): EXP from CTD; IAGP from ClinVar; IAGP from OMIM; 4 more

Disease: immunodeficiency 73a with defective neutrophil chemotaxis and leukocytosis
A combined immunodeficiency characterized by onset of recurrent infections in early infancy, leukocytosis, neutrophilia, decreased TCR excision circles, decreased neutrophil chemotaxis, and T-cell abnormalities that has material basis in heterozygous loss of function mutation in the RAC2 gene on chromosome 22q13.1.
Identifier: DOID:0112064
Synonyms: IMD73A; neutrophil immunodeficiency syndrome
Parent terms: is a autosomal dominant disease; is a combined immunodeficiency
